Disease: factor X deficiency
Species: Xenopus laevis
Database: Alliance of Genome Resources disease annotations
Description: A blood coagulation disease that is characterized by the partial or complete absence of factor X activity in the blood.
Identifier: DOID:2222
Synonyms: congenital factor X deficiency; congenital Stuart factor deficiency; F10 deficiency; F10-related disorder; factor X deficiencies; Stuart-Prower deficiency
Parent terms: is a autosomal recessive disease; is a hemorrhagic disease; is a Inherited Blood Coagulation Disease; is a Coagulation Protein Disorders
Evidence codes: IEA electronic annotation

Associated genes (1):
- f10.L (coagulation factor 10 L homeolog): implicated via orthology, IEA based on F10 (Hsa)
